Mild hearing impairment
Homo sapiens, Human Phenotype Ontology gene annotations

A mild form of hearing impairment (26-40 dB) in which individuals can hear speech at a normal volume from about one meter away but may struggle with softer sounds, such as whispers or quiet conversations. Understanding speech in noisy environments can also be challenging.

Identifier: HP:0012712
Parent terms: is a Hearing impairment
Child terms with annotated genes: Mild neurosensory hearing impairment (2); Mild conductive hearing impairment (2)

Genes with this phenotype in their diseases (4):
- DPH1 (diphthamide biosynthesis 1): Craniofacial dysplasia-short stature-ectodermal anomalies-intellectual disability syndrome (ORPHA:459061, occasional)
- DPH2 (diphthamide biosynthesis 2): Craniofacial dysplasia-short stature-ectodermal anomalies-intellectual disability syndrome (ORPHA:459061, occasional)
- MED12 (mediator complex subunit 12): cholestasis-pigmentary retinopathy-cleft palate syndrome (OMIM:301068, 2/4)
- POLR1A (RNA polymerase I subunit A): acrofacial dysostosis Cincinnati type (OMIM:616462, 1/1)

Further genes annotated to more specific terms (4):
- PGM3 (phosphoglucomutase 3)
- DHRS3 (dehydrogenase/reductase 3)
- MFN2 (mitofusin 2)
- CTSK (cathepsin K)
